# gastric acid secretion

Organism: Mus musculus
Source: Gene Ontology annotations
Aspect: biological process
Evidence codes: IDA direct assay; IEA electronic annotation; IGI genetic interaction; IMP mutant phenotype; ISO sequence orthology

The regulated release of gastric acid (hydrochloric acid) by parietal or oxyntic cells during digestion.

Genes annotated directly (10):
- Cckar (cholecystokinin A receptor): involved in, ISO
- Nmu (neuromedin U): involved in, ISO; IEA
- Kcnq1 (potassium voltage-gated channel, subfamily Q, member 1): involved in, IMP PMID:15385447; IMP PMID:16314573; IMP PMID:19491250
- Hrh2 (histamine receptor H2): acts upstream of or within, IGI with Cckbr PMID:15476751 | involved in, IEA
- Ghrl (ghrelin): involved in, ISO
- Cckbr (cholecystokinin B receptor): acts upstream of or within, IGI with Hrh2 PMID:15476751; IMP PMID:15476751
- Slc26a7 (solute carrier family 26, member 7): involved in, IDA PMID:12736153
- Chrm5 (cholinergic receptor, muscarinic 5): involved in, IEA
- Snx10 (sorting nexin 10): acts upstream of or within, IMP (occurs in stomach) PMID:25811986
- Slc9a4 (solute carrier family 9 (sodium/hydrogen exchanger), member 4): acts upstream of or within, IMP PMID:15684419

Identifier: GO:0001696
Parent terms: is a digestive system process; is a acid secretion
Child terms with annotated genes: histamine-induced gastric acid secretion (1); gastrin-induced gastric acid secretion (2)
